regulation of peroxisome size
Rattus norvegicus, Gene Ontology annotations

Any process that modulates the volume of a peroxisome, a small, membrane-bounded organelle that uses dioxygen (O2) to oxidize organic molecules.

Identifier: GO:0044375
Parent terms: is a regulation of cellular component size
Aspect: biological process
Evidence codes: IEA electronic annotation; ISO sequence orthology

Genes annotated directly (3):
- Pex11g (peroxisomal biogenesis factor 11 gamma): involved in, IEA; ISO
- Pex11b (peroxisomal biogenesis factor 11 beta): involved in, IEA; ISO
- Pex11a (peroxisomal biogenesis factor 11 alpha): involved in, IEA; ISO
